Organism: Homo sapiens
Source: Human Phenotype Ontology gene annotations

Genes with this phenotype in their diseases (50):
- LBR (lamin B receptor): Greenberg dysplasia (OMIM:215140, 2/2)
- PRDM16 (PR/SET domain 16): 1p36 deletion syndrome (ORPHA:1606, occasional)
- BMP2 (bone morphogenetic protein 2): short stature, facial dysmorphism, and skeletal anomalies with or without cardiac anomalies 1 (OMIM:617877, 6/9)
- TBC1D24 (TBC1 domain family member 24): DOORS syndrome (ORPHA:79500, very rare)
- TBCK (TBC1 domain containing kinase): hypotonia, infantile, with psychomotor retardation and characteristic facies 3 (OMIM:616900, 2/18); TBCK-related encephalopathy-severe hypotonia-craniofacial dysmorphism syndrome (ORPHA:488632, very rare)
- RERE (arginine-glutamic acid dipeptide repeats): 1p36 deletion syndrome (ORPHA:1606, occasional)
- HDAC6 (histone deacetylase 6): X-linked dominant chondrodysplasia, Chassaing-Lacombe type (OMIM:300863, occasional)
- PRKCZ (protein kinase C zeta): 1p36 deletion syndrome (ORPHA:1606, occasional)
- ALDH1A2 (aldehyde dehydrogenase 1 family member A2): diaphragmatic hernia 4, with cardiovascular defects (OMIM:620025, 1/3)
- CPLANE1 (ciliogenesis and planar polarity effector complex subunit 1): orofaciodigital syndrome type 6 (OMIM:277170, 1/12)
- KYNU (kynureninase): vertebral, cardiac, renal, and limb defects syndrome 2 (OMIM:617661, 1/2)
- CASZ1 (castor zinc finger 1): 1p36 deletion syndrome (ORPHA:1606, occasional)
- SPEN (spen family transcriptional repressor): 1p36 deletion syndrome (ORPHA:1606, occasional)
- CHST3 (carbohydrate sulfotransferase 3): Larsen-like syndrome, B3GAT3 type (OMIM:245600, occasional)
- ATR (ATR checkpoint kinase): Seckel syndrome 1 (OMIM:210600)
- TOR1A (torsin family 1 member A): arthrogryposis multiplex congenita 5 (OMIM:618947, 1/1)
- FLNB (filamin B): atelosteogenesis type I (OMIM:108720)
- B3GALT6 (beta-1,3-galactosyltransferase 6): spondyloepimetaphyseal dysplasia with joint laxity, type 1, with or without fractures (OMIM:271640)
- LUZP1 (leucine zipper protein 1): 1p36 deletion syndrome (ORPHA:1606, occasional)
- DONSON (DNA replication fork stabilization factor DONSON): microcephaly, short stature, and limb abnormalities (OMIM:617604, 1/29)
- WNK3 (WNK lysine deficient protein kinase 3): Prieto syndrome (OMIM:309610)
- CPAP (centrosome assembly and centriole elongation protein): Seckel syndrome 4 (OMIM:613676, 1/5)
- SRCAP (Snf2 related CREBBP activator protein): Floating-Harbor syndrome (OMIM:136140, 2/9); Floating-Harbor syndrome (ORPHA:2044, occasional)
- PRIM1 (DNA primase subunit 1): primordial dwarfism-immunodeficiency-lipodystrophy syndrome (OMIM:620005, 1/5)
- SOX9 (SRY-box transcription factor 9): Campomelic dysplasia (ORPHA:140, very frequent); campomelic dysplasia (OMIM:114290, 1/5)
- TBX5 (T-box transcription factor 5): Holt-Oram syndrome (OMIM:142900, 2/2)
- B3GAT3 (beta-1,3-glucuronyltransferase 3): Larsen-like syndrome, B3GAT3 type (OMIM:245600, occasional)
- CEP152 (centrosomal protein 152): Seckel syndrome 5 (OMIM:613823, 5/6)
- NFASC (neurofascin): neurodevelopmental disorder with central and peripheral motor dysfunction (OMIM:618356, 1/1)
- NALCN (sodium leak channel, non-selective): congenital contractures of the limbs and face, hypotonia, and developmental delay (OMIM:616266, 1/14)
- FGF4 (fibroblast growth factor 4): Short-Rib Thoracic Dysplasia 22 without Polydactyly (OMIM:621260, 2/3)
- MMP23B (matrix metallopeptidase 23B): 1p36 deletion syndrome (ORPHA:1606, occasional)
- GABRD (gamma-aminobutyric acid type A receptor subunit delta): 1p36 deletion syndrome (ORPHA:1606, occasional)
- KCNAB2 (potassium voltage-gated channel subfamily A regulatory beta subunit 2): 1p36 deletion syndrome (ORPHA:1606, occasional)
- RNU4ATAC (RNA, U4atac small nuclear): microcephalic osteodysplastic primordial dwarfism type I (OMIM:210710)
- DNMT3A (DNA methyltransferase 3 alpha): Heyn-Sproul-Jackson syndrome (OMIM:618724, 1/3)
- NUP88 (nucleoporin 88): fetal akinesia deformation sequence 4 (OMIM:618393, 2/3)
- ATP6V1B2 (ATPase H+ transporting V1 subunit B2): DOORS syndrome (ORPHA:79500, very rare)
- HNRNPR (heterogeneous nuclear ribonucleoprotein R): neurodevelopmental disorder with dysmorphic facies and skeletal and brain abnormalities (OMIM:620073, 1/4)
- SOX2 (SRY-box transcription factor 2): Anophthalmia/microphthalmia-esophageal atresia syndrome (ORPHA:77298, occasional)
- SCUBE3 (signal peptide, CUB domain and EGF like domain containing 3): short stature, facial dysmorphism, and skeletal anomalies with or without cardiac anomalies 2 (OMIM:619184, 4/13)
- RRAS2 (RAS related 2): noonan syndrome 12 (OMIM:618624, 1/9)
- SNRPB (small nuclear ribonucleoprotein polypeptides B and B1): cerebrocostomandibular syndrome (OMIM:117650, 2/16)
- GPX4 (glutathione peroxidase 4): spondylometaphyseal dysplasia, Sedaghatian type (OMIM:250220)
- PDPN (podoplanin): 1p36 deletion syndrome (ORPHA:1606, occasional)
- HSPG2 (heparan sulfate proteoglycan 2): 1p36 deletion syndrome (ORPHA:1606, occasional)
- UBE4B (ubiquitination factor E4B): 1p36 deletion syndrome (ORPHA:1606, occasional)
- B4GAT1 (beta-1,4-glucuronyltransferase 1): muscular dystrophy-dystroglycanopathy (congenital with brain and eye anomalies), type A13 (OMIM:615287, 1/4)
- RPS19 (ribosomal protein S19): Diamond-Blackfan anemia 1 (OMIM:105650)
- SKI (SKI proto-oncogene): 1p36 deletion syndrome (ORPHA:1606, occasional)

Phenotype: 11 pairs of ribs
Presence of only 11 pairs of ribs.
Identifier: HP:0000878
Parent terms: is a Missing ribs
